microRNA set: mucosal immune response (GO:0002385)
Species: Homo sapiens
Database: miEAA, GO Annotations indirect mature

microRNAs (255):
hsa-let-7a-5p, hsa-let-7b-5p, hsa-let-7c-5p, hsa-let-7d-5p, hsa-let-7e-5p, hsa-let-7f-5p, hsa-let-7g-5p, hsa-let-7i-5p, hsa-miR-103a-3p, hsa-miR-106a-3p, hsa-miR-107, hsa-miR-1229-3p, hsa-miR-1236-3p, hsa-miR-1236-5p, hsa-miR-1247-3p, hsa-miR-1252-5p, hsa-miR-1255a, hsa-miR-1255b-2-3p, hsa-miR-1255b-5p, hsa-miR-125b-2-3p, hsa-miR-1277-3p, hsa-miR-1285-3p, hsa-miR-1289, hsa-miR-1292-3p, hsa-miR-1304-3p,
hsa-miR-130a-3p, hsa-miR-130b-3p, hsa-miR-1321, hsa-miR-140-5p, hsa-miR-1470, hsa-miR-151a-3p, hsa-miR-154-5p, hsa-miR-16-5p, hsa-miR-1827, hsa-miR-1915-3p, hsa-miR-192-5p, hsa-miR-197-5p, hsa-miR-1976, hsa-miR-19a-3p, hsa-miR-19b-3p, hsa-miR-204-3p, hsa-miR-205-3p, hsa-miR-210-5p, hsa-miR-214-5p, hsa-miR-215-5p, hsa-miR-218-5p, hsa-miR-224-3p, hsa-miR-24-3p, hsa-miR-25-3p, hsa-miR-2682-5p,
hsa-miR-300, hsa-miR-301a-3p, hsa-miR-301b-3p, hsa-miR-3116, hsa-miR-3132, hsa-miR-3154, hsa-miR-3160-3p, hsa-miR-3173-3p, hsa-miR-3182, hsa-miR-3187-5p, hsa-miR-3190-5p, hsa-miR-3192-5p, hsa-miR-3194-3p, hsa-miR-3198, hsa-miR-32-5p, hsa-miR-3202, hsa-miR-339-5p, hsa-miR-340-3p, hsa-miR-34a-5p, hsa-miR-34b-5p, hsa-miR-34c-5p, hsa-miR-3529-5p, hsa-miR-3606-3p, hsa-miR-3612, hsa-miR-3613-3p,
hsa-miR-363-3p, hsa-miR-3658, hsa-miR-365a-3p, hsa-miR-365b-3p, hsa-miR-3666, hsa-miR-367-3p, hsa-miR-3675-3p, hsa-miR-3689d, hsa-miR-3690, hsa-miR-371b-5p, hsa-miR-373-5p, hsa-miR-377-5p, hsa-miR-379-5p, hsa-miR-381-3p, hsa-miR-383-3p, hsa-miR-3926, hsa-miR-3927-3p, hsa-miR-3929, hsa-miR-4254, hsa-miR-4282, hsa-miR-4284, hsa-miR-4294, hsa-miR-4295, hsa-miR-4300, hsa-miR-4309,
hsa-miR-431-5p, hsa-miR-4314, hsa-miR-4426, hsa-miR-4434, hsa-miR-4450, hsa-miR-4457, hsa-miR-4458, hsa-miR-4463, hsa-miR-4475, hsa-miR-4476, hsa-miR-4478, hsa-miR-4496, hsa-miR-4499, hsa-miR-449a, hsa-miR-449b-5p, hsa-miR-449c-5p, hsa-miR-4500, hsa-miR-4510, hsa-miR-4516, hsa-miR-4524a-3p, hsa-miR-4531, hsa-miR-4533, hsa-miR-4534, hsa-miR-4537, hsa-miR-454-3p,
hsa-miR-455-3p, hsa-miR-4633-3p, hsa-miR-4646-5p, hsa-miR-4647, hsa-miR-4650-3p, hsa-miR-4662a-5p, hsa-miR-4662b, hsa-miR-4663, hsa-miR-4667-5p, hsa-miR-4676-5p, hsa-miR-4684-5p, hsa-miR-4694-3p, hsa-miR-4695-3p, hsa-miR-4698, hsa-miR-4700-5p, hsa-miR-4733-5p, hsa-miR-4739, hsa-miR-4749-3p, hsa-miR-4756-5p, hsa-miR-4765, hsa-miR-4772-3p, hsa-miR-4793-3p, hsa-miR-4799-5p, hsa-miR-485-3p, hsa-miR-487a-5p,
hsa-miR-487b-5p, hsa-miR-500a-3p, hsa-miR-500a-5p, hsa-miR-505-5p, hsa-miR-508-3p, hsa-miR-508-5p, hsa-miR-513a-3p, hsa-miR-513b-5p, hsa-miR-513c-3p, hsa-miR-5186, hsa-miR-5187-5p, hsa-miR-5189-5p, hsa-miR-5191, hsa-miR-519a-3p, hsa-miR-519b-3p, hsa-miR-519c-3p, hsa-miR-522-3p, hsa-miR-539-3p, hsa-miR-548c-3p, hsa-miR-548s, hsa-miR-5591-5p, hsa-miR-5691, hsa-miR-5703, hsa-miR-5708, hsa-miR-575,
hsa-miR-587, hsa-miR-6079, hsa-miR-6086, hsa-miR-6090, hsa-miR-612, hsa-miR-6127, hsa-miR-6129, hsa-miR-6130, hsa-miR-6133, hsa-miR-6134, hsa-miR-616-5p, hsa-miR-619-5p, hsa-miR-638, hsa-miR-6499-3p, hsa-miR-650, hsa-miR-6500-5p, hsa-miR-6506-5p, hsa-miR-6507-5p, hsa-miR-6512-3p, hsa-miR-6514-3p, hsa-miR-6514-5p, hsa-miR-6516-5p, hsa-miR-658, hsa-miR-661, hsa-miR-665,
hsa-miR-6720-5p, hsa-miR-6721-5p, hsa-miR-6726-5p, hsa-miR-6736-3p, hsa-miR-6755-5p, hsa-miR-6758-5p, hsa-miR-6760-5p, hsa-miR-6764-5p, hsa-miR-6771-3p, hsa-miR-6787-3p, hsa-miR-6804-5p, hsa-miR-6805-3p, hsa-miR-6811-3p, hsa-miR-6827-3p, hsa-miR-6827-5p, hsa-miR-6831-5p, hsa-miR-6832-5p, hsa-miR-6847-3p, hsa-miR-6849-3p, hsa-miR-6851-5p, hsa-miR-6856-5p, hsa-miR-6857-5p, hsa-miR-6858-3p, hsa-miR-6860, hsa-miR-6874-5p,
hsa-miR-6876-5p, hsa-miR-6878-5p, hsa-miR-6880-5p, hsa-miR-6882-5p, hsa-miR-6887-3p, hsa-miR-6890-3p, hsa-miR-6891-5p, hsa-miR-6892-5p, hsa-miR-7160-5p, hsa-miR-7162-3p, hsa-miR-766-3p, hsa-miR-767-5p, hsa-miR-7703, hsa-miR-7846-3p, hsa-miR-7847-3p, hsa-miR-7850-5p, hsa-miR-7854-3p, hsa-miR-7977, hsa-miR-8063, hsa-miR-8077, hsa-miR-8082, hsa-miR-8089, hsa-miR-877-5p, hsa-miR-920, hsa-miR-924,
hsa-miR-92a-3p, hsa-miR-92b-3p, hsa-miR-939-3p, hsa-miR-95-5p, hsa-miR-98-5p
